Organism: Drosophila melanogaster
Source: Gene Ontology annotations
Aspect: biological process
Evidence codes: IBA biological aspect of ancestor

Genes annotated directly: involved in, IBA (20):
- Baldspot (baldspot)
- CG16904 (uncharacterized protein)
- CG6660 (uncharacterized protein)
- bond (james bond)
- Elo68beta (Elongase 68beta)
- CG31523 (uncharacterized protein)
- sit (stuck in traffic)
- eloF (elongase F)
- CG30008 (uncharacterized protein)
- CG18609 (uncharacterized protein)
- CG31522 (uncharacterized protein)
- Elo68alpha (Elongase 68alpha)
- CG9459 (uncharacterized protein)
- CG17821 (uncharacterized protein)
- CG31141 (uncharacterized protein)
- CG9458 (uncharacterized protein)
- Elovl7
- CG8534 (uncharacterized protein)
- CG33110 (uncharacterized protein)
- CG5326 (uncharacterized protein)

GO term: fatty acid elongation, polyunsaturated fatty acid
Elongation of a fatty acid chain into which two or more C-C double bonds have been introduced.
Identifier: GO:0034626
Parent terms: is a fatty acid elongation, unsaturated fatty acid
